Organism: Mus musculus
Source: Rat Genome Database disease ontology annotations
Evidence codes: EXP inferred from experiment; IMP mutant phenotype; ISO sequence orthology

Genes annotated directly (25):
- Il1a (interleukin 1 alpha): ISO PMID:19295493; ISO from CTD PMID:24039931
- Relb (Relb proto-oncogene, NFKB subunit): ISO from CTD PMID:24039931
- Serpinc1 (serine (or cysteine) peptidase inhibitor, clade C (antithrombin), member 1): treatment, ISO PMID:20047080
- Hsf1: treatment, ISO PMID:23219797
- Hmgb1 (high mobility group box 1): treatment, ISO PMID:20047080
- Il10 (interleukin 10): ISO from CTD PMID:24039931
- Il6 (interleukin 6): ISO from CTD PMID:24039931
- Tnf (tumor necrosis factor): ISO from CTD PMID:16878031
- Il1b (interleukin 1 beta): ISO from CTD PMID:24039931 | treatment, ISO PMID:10970434
- Thbd (thrombomodulin): ISO PMID:20160670
- Nfkb2 (nuclear factor of kappa light polypeptide gene enhancer in B cells 2, p49/p100): ISO from CTD PMID:24039931
- Nfkb1 (nuclear factor of kappa light polypeptide gene enhancer in B cells 1, p105): ISO from CTD PMID:24039931
- Il6ra (interleukin 6 receptor, alpha): EXP from CTD PMID:24039931
- Becn1 (beclin 1, autophagy related): ISO PMID:20823696
- Alpl (alkaline phosphatase, liver/bone/kidney): ISO from CTD PMID:16878031
- Gpt (glutamic pyruvic transaminase, soluble): treatment, ISO PMID:25411796
- Il11ra1 (interleukin 11 receptor subunit alpha 1): EXP from CTD PMID:24039931
- Hspa4: ISO PMID:22245947
- Rela (Rela proto-oncogene, NFKB subunit): ISO from CTD PMID:24039931
- Rel (Rel proto-oncogene, NFKB subunit): ISO from CTD PMID:24039931
- Ryr1 (ryanodine receptor 1, skeletal muscle): treatment, IMP PMID:34257294
- Fos (Fos proto-oncogene, AP-1 transcription factor subunit): ISO from CTD PMID:24039931
- Nos1 (nitric oxide synthase 1, neuronal): ISO PMID:16950411
- Proc (protein C): treatment, ISO PMID:16715032
- Jun (Jun proto-oncogene, AP-1 transcription factor subunit): ISO from CTD PMID:24039931

Disease: Heat Stroke
A condition caused by the failure of body to dissipate heat in an excessively hot environment or during PHYSICAL EXERTION in a hot environment. Contrast to HEAT EXHAUSTION, the body temperature in heat stroke patient is dangerously high with red, hot skin accompanied by DELUSIONS; CONVULSIONS; or COMA. It can be a life-threatening emergency and is most common in infants and the elderly.
Identifier: DOID:9004649
Synonyms: Heatstroke; Heat Strokes; Heatstrokes
Parent terms: is a Heat Stress Disorders
